Organism: Danio rerio
Source: Alliance of Genome Resources disease annotations
Evidence codes: IEA electronic annotation

Associated genes (21):
- ada (adenosine deaminase): implicated via orthology, IEA based on Ada (Rno)
- adrb2a (adrenoceptor beta 2, surface a): implicated via orthology, IEA based on ADRB2 (Hsa), Adrb2 (Rno)
- adrb2b (adrenoceptor beta 2, surface b): implicated via orthology, IEA based on ADRB2 (Hsa), Adrb2 (Rno)
- agt (angiotensinogen): implicated via orthology, IEA based on AGT (Hsa)
- alox5b.1 (arachidonate 5-lipoxygenase b, tandem duplicate 1): implicated via orthology, IEA based on Alox5 (Rno)
- alox5b.2 (arachidonate 5-lipoxygenase b, tandem duplicate 2): implicated via orthology, IEA based on Alox5 (Rno)
- alox5b.3 (arachidonate 5-lipoxygenase b, tandem duplicate 3): implicated via orthology, IEA based on Alox5 (Rno)
- ccl35.2 (chemokine (C-C motif) ligand 35, duplicate 2): marker via orthology, IEA based on Ccl2 (Rno)
- ccl38.1 (chemokine (C-C motif) ligand 38, duplicate 1): marker via orthology, IEA based on Ccl2 (Rno)
- ccl38.6 (chemokine (C-C motif) ligand 38, duplicate 6): marker via orthology, IEA based on Ccl2 (Rno)
- il13 (interleukin 13): implicated via orthology, IEA based on IL13 (Hsa)
- nos2a (nitric oxide synthase 2a, inducible): marker via orthology, IEA based on Nos2 (Rno)
- nos2b (nitric oxide synthase 2b, inducible): marker via orthology, IEA based on Nos2 (Rno)
- sgms1a (sphingomyelin synthase 1a): marker via orthology, IEA based on Sgms1 (Rno)
- sgms1b (sphingomyelin synthase 1b): marker via orthology, IEA based on Sgms1 (Rno)
- tgfb1a (transforming growth factor, beta 1a): marker via orthology, IEA based on TGFB1 (Hsa)
- tgfb1b (transforming growth factor, beta 1b): marker via orthology, IEA based on TGFB1 (Hsa)
- tnfa (tumor necrosis factor a (TNF superfamily, member 2)): marker via orthology, IEA based on TNF (Hsa)
- tnfb (tumor necrosis factor b (TNF superfamily, member 2)): marker via orthology, IEA based on TNF (Hsa)
- vegfaa (vascular endothelial growth factor Aa): implicated via orthology, IEA based on Vegfa (Rno)
- vegfab (vascular endothelial growth factor Ab): implicated via orthology, IEA based on Vegfa (Rno)

Disease: pulmonary edema
A respiratory failure that is characterized by the accumulation of fluid in the lung tissues causing disturbance of the gas exchange that may lead to respiratory failure.
Identifier: DOID:11396
Synonyms: Pulmonary Edemas; Wet Lung; Wet Lungs
Parent terms: is a respiratory failure
